GO term: determination of digestive tract left/right asymmetry
Species: Canis lupus familiaris
Database: Gene Ontology annotations
Description: Determination of the asymmetric location of various parts of the digestive tract with respect to the left and right halves of the organism. The digestive tract is the anatomical structure through which food passes and is processed.
Identifier: GO:0071907
Synonyms: determination of gut left/right asymmetry; determination of left/right asymmetry of the digestive tract
Parent terms: is a determination of left/right symmetry; part of digestive tract development
Child terms with annotated genes: determination of intestine left/right asymmetry (1); determination of stomach left/right asymmetry (1)
Aspect: biological process
Evidence codes: IEA electronic annotation

Genes annotated directly (3):
- CCDC40 (coiled-coil domain 40 molecular ruler complex subunit): involved in, IEA
- DNAAF1 (dynein axonemal assembly factor 1): involved in, IEA
- DNAAF19 (dynein axonemal assembly factor 19): involved in, IEA

Further genes annotated to more specific terms (1):
- NPHP3 (nephrocystin 3)
